# embryonic placenta development

Organism: Homo sapiens
Source: Harmonizome dataset GO Biological Process Annotations 2023
Set type: biological process
Association: gene-biological process associations from curated gene annotations
Measurement: association by literature curation

The embryonically driven process whose specific outcome is the progression of the placenta over time, from its formation to the mature structure. The placenta is an organ of metabolic interchange between fetus and mother, partly of embryonic origin and partly of maternal origin. (Gene Ontology, GO_0001892)

Genes (9):
- ASCL2 (achaete-scute family bHLH transcription factor 2)
- ESRRB (estrogen related receptor beta)
- IGF2 (insulin like growth factor 2)
- PDGFB (platelet derived growth factor subunit B)
- PKD1 (polycystin 1, transient receptor potential channel interacting)
- PKD2 (polycystin 2, transient receptor potential cation channel)
- TFEB (transcription factor EB)
- WNT7B (Wnt family member 7B)
- ZNF568 (zinc finger protein 568)

Link: http://amigo.geneontology.org/amigo/term/GO_0001892
